ZNF836 (zinc finger protein 836)
Homo sapiens, ChEA3 tissue library, all tissues

Content: genes co-expressed with the factor in samples of this tissue

Co-expressed genes (299):
RP11-628J14.1, MARCKSL1P2, HTATSF1P1, TTPAL, RP11-694O4.1, SLC35F1, PCDHA5, RP11-24B13.2, NOG, PLD5, Z97634.3, FAM107A, RP11-292B8.2, RP11-358L22.2, NTNG1, RP4-800M22.4, SLC60A2P1, GTF2IP13, RP11-154D6.2, PCDHB1, CEP43, RSKR, PCDH15, RP11-484L7.1, AC000367.1,
CNTLN, MOGAT3, FAM124A, CTD-2299E8.1, NABP1, MIXL1, ZNF414, FOXP1, STPG1, AK9, CTD-2521M24.4, LPIN3, RP11-229P13.2, CCNI2, SPATA4, RP11-93O17.2, RP11-334E6.2, GPLD1, CNR2, SLITRK2, MLLT3, SPATA17, CTD-3105H18.4, ARIH1, BPNT1,
SLC25A45, ZNF688, ZNF557, RP11-346I3.2, HMGN1P14, MTHFD2P1, TULP4, ONECUT3, RP11-617J18.1, ICA1L, ASPA, DNMT3A, RP11-179A10.2, NIFKP4, ZNG1E, GPR35, OXGR1, RP11-113I24.1, SRGAP1, APOBEC3D, SENP5, RP5-928E24.4, RNF122, CPEB1, PDZD7,
RFTN2, NOVA2, TCF23, TMEM68, LUZP2, ZNF891, VRK3, RP11-307A17.2, CHST5, ZNF430, RP3-499B10.3, SLC2A4, SYT14, WIPF3, CDKL1, RIC3, TRIML2, BMPR1B, ZBTB8A, ZNF527, CACNA1A, SPESP1, PLEKHA3, MMAB, ZNF284,
LRTM1, AC005752.10, HNRNPA1P40, BTBD7P1, TSLIG1, CTD-2062F14.2, IBA57, RPL32P3, RAD52, MEMO1, ZC3H8, AVL9, NEK8, KLLN, ARHGEF26, ATRX, ZNF268, SCIN, KSR2, ZNF66, LYRM1, PDGFA, ACTR3C, RP11-226E21.4, RP11-503N18.5,
MYO15A, CTC-543D15.1, RP11-111M22.2, GSTO2, CMB9-22P13.1, DPP6, GBP1P1, RAX2, UGT2B11, DBT, HCAR1, NUBPL, NUGGC, SHOX, U2AF1L4, PGBD4, SUZ12P1, MIX23, ANKS1B, ZC3H18, GPR82, COA8, ZNG1C, RGS16, ALG14,
RIMS2, SAG, SLC36A2, CACNA1D, GANC, MARCHF6, GTF2IP7, XKR4, AC156455.2, IL23R, ST8SIA1, RP11-350G24.2, GPATCH2, BEX1, FPGT-TNNI3K, PAN3, ZBTB20, CEP41, C3orf70, ZBTB25, POLR1C, MORC2, SCRG1, TMEM116, RP11-10O17.1,
ZNF674, CADM1, GPR85, GPR158, MAS1, BTN3A2, MORN3, SPECC1, GPR155, DAAM1, EFCAB11, PIAS2, RP11-15G8.1, RHD, LIPT1, YIPF4, ZNF493, NAALADL2, ANKRD12, KB-1980E6.2, KIAA1210, HSPA4, RP5-994D16.11, AP5S1, GTF2H5,
EMX2, PHC3, ERCC4, MEIS1, PTGR3, ZNF382, LLNLF-187D8.1, ZNF99, CRB1, ZNF222, RP11-354K4.1, C2orf92, CA5A, MARVELD2, ZNF835, IFT22, ZNF285, RP11-458F8.1, UBTFL9, CTD-3105H18.14, GPALPP1, ARL17B, RAB12, SFXN2, NUCLEOLINP1,
ZBTB8B, PDE6A, ZNF570, NEUROD1, RP11-454F8.2, LRRC74B, SULT1A1, KANSL1L, TMEM213, DIS3L, RP11-153M7.3, SAXO5, RINL, AC008565.1, RPLP0P2, KRT18P28, TSBP1, HS3ST1, NEUROD2, SLC9A4, DMAC2L, MYADML, ZSCAN5A, PLAG1, RP11-49P4.7,
TTC39C, CCNB3P1, MAST4, DNAJB5P1, RPS14P4, PLA2R1, ZDHHC15, RPL21P135, CEACAM22P, RUFY2, USHBP1, XKR5, MED19, RP11-324H7.1, HNRNPA1P54, RP11-267J23.4, SNTG1, CTD-2245F17.3, CRX, USP8, SLC35G3, RRN3P3, VWA5B1, EGR1, ASB18,
APOOL, PTGR2, CTC-281F24.3, KCTD19, AC073055.2, RP11-113D6.10, FNIP1, AMD1P4, AP006285.1, AP006285.2, SLC25A48, CIBAR1P2, EIF5A2, MAP3K15, ATP1A4, ZNF713, ACTR3B, LMOD3, EXOG, RYR3, CCDC198, RPL7P52, PEAK3, CTSLP2
